Organism: Homo sapiens
Source: KEA3, PIPs library
Content: binding partners predicted by PIPs

Interacting proteins (12):
- ACVR1 (activin A receptor type 1)
- SMAD3 (SMAD family member 3)
- BMP5 (bone morphogenetic protein 5)
- SMAD2 (SMAD family member 2)
- BMPR2 (bone morphogenetic protein receptor type 2)
- BMPR1A (bone morphogenetic protein receptor type 1A)
- BMP8B (bone morphogenetic protein 8b)
- SMAD9 (SMAD family member 9)
- BMP6 (bone morphogenetic protein 6)
- ACVR2B (activin A receptor type 2B)
- ACVR2A (activin A receptor type 2A)
- BMP2 (bone morphogenetic protein 2)

Kinase: BMPR1B (bone morphogenetic protein receptor type 1B)
